Organism: Mus musculus
Source: miEAA, GO Annotations indirect mature

microRNAs (21):
mmu-miR-290a-5p mmu-miR-101c mmu-miR-709 mmu-miR-362-3p mmu-miR-298-5p mmu-miR-10a-5p mmu-miR-339-5p mmu-miR-24-3p mmu-miR-301b-3p mmu-miR-292a-5p mmu-miR-1195 mmu-miR-3089-5p mmu-miR-201-5p mmu-miR-876-5p mmu-miR-1199-5p mmu-miR-804 mmu-miR-466i-3p mmu-miR-329-3p mmu-miR-10b-5p mmu-miR-17-5p mmu-miR-706

microRNA set: MCM complex (GO:0042555)
